Organism: Homo sapiens
Source: ChEA3 tissue library, liver
Content: genes co-expressed with the factor in samples of this tissue

Co-expressed genes (300):
RNF40, DHX38, SEC24C, UBN1, DIAPH1, U2AF2, TNPO2, ATP2A2, ATXN1L, AP1G1, DDX42, TAOK2, RAD23B, KDM5C, GTF3C1, BRPF3, AP3D1, CEP170B, MBD1, DLST, EIF4G1, PCYT1A, ATXN7L3, BRD2, DNAJC11,
JPT2, TRAF7, ADD1, SNX19, GSE1, ZBTB40, HIRA, DDB1, USP7, SLC12A4, PRDM10, CCAR2, ZNF592, GANAB, CMTR1, KMT5A, TBC1D10B, GGA3, CABLES2, ERLIN2, ZC3H7A, VPS39, GPR107, CRAMP1, NFATC2IP,
NRDC, BSDC1, PGAP6, EXOC7, HNRNPL, FAM168B, ATXN2L, UPF1, GBF1, PABIR2, RGP1, CALR, UBP1, ARF3, MTOR, SUGP2, MFN2, CLSTN3, GSK3A, ACIN1, FLCN, OTUD5, ABCA7, PI4KA, ZER1,
WDR11, NPLOC4, RAB5B, FOXO4, SLC9A6, RAB11FIP3, RUSF1, MEGF8, PRKCSH, TAF4, SETD1A, SH2B1, UBA1, MIGA2, SREBF2, KIF1C, AP2A1, KPNA1, STX16, JADE3, RNF10, LMTK2, GRIPAP1, KPNA3, SURF4,
SEC61A1, AARS1, UBFD1, TSC1, SF1, SNRNP200, RCBTB1, SKIC2, ZC3H7B, POLR1A, CLEC16A, VAV2, EPHB4, WASH5P, RAPGEF1, HMGXB3, ZSCAN29, OCRL, YWHAG, GTF2IP4, POLG, CANX, TATDN2, SLC39A7, TMEM63B,
MARCHF8, DAZAP1, IGLV5-52, SRRM2, HERC2P2, C6orf89, UBTF, NAP1L4P1, WDTC1, BAZ2A, GGTLC5P, TBL1X, SOS1, KDM3B, ZNF598, BAG6, ZNF319, MAPK8IP3, HTT, SENP3, CNOT3, APLP2, EIF3A, IKZF4, PBX2,
LIG4, NMT1, MBTPS1, EWSR1, SUN1, ZNF664, GNB1, TPRG1L, OGDH, LARP1, FAF2, CNOT1, PRRC2A, KIAA0232, AREL1, GCN1, SND1, KANSL3, FBRS, DYNC1LI2, CACTIN, ZDHHC5, YTHDF1, PVR, TBC1D22B,
PKP4, GTPBP2, MOGS, NSD2, IGF2R, SLC7A6, ADAR, CDC42BPB, NUDCD3, DNAJB2, TSC2, CC2D1B, DLG5, SMG7, RCOR1, RAB3GAP1, SH3BP5L, HERC2P3, MTHFSD, MSTO2P, ANKRD52, ANAPC2, SF3B2, NFRKB, RAB35,
CEP85, TM9SF3, KCTD7, TRRAP, EARS2, ASXL1, AKT1, EME2, AXIN1, RP11-228M15.1, PIGG, PUM2, XPO1, ABCC5, NACC1, GOLGA3, DIDO1, GATAD2A, SART3, PHF8, USP20, KHSRP, EPG5, ZNF768, BTRC,
PCNX3, KDM2A, ZC3H4, ATP9A, UBE3C, NUCB1, IPO8, FAM120A, LARS2, C21orf140, RP11-1223D19.5, INO80, AC013268.3, DNA2, ACLY, SRRM5, CYB561D1, MOV10, AGPAT3, TMEM214, ZNF304, FBXW2, OGA, SMG5, TRAK2,
ILF3, RADX, ZNF142, BCL9L, ZNF512B, PPIL2, ATP5MF-PTCD1, GGA2, HYOU1, PTBP1, SBF1, TAF1C, LSM14B, GTPBP1, SRRT, QSOX2, CNOT12, ACTR2, SF3B1, PLEKHH1, SCAP, SUDS3, DYNLL2, PICALM, GPBP1L1,
MIER3, NEU3, GSPT1, AC004985.12, ATF6B, COL4A5, CALM3, AMBRA1, SETD1B, RETREG2, VN1R81P, NOL6, NT5C2, PAPOLA, MTA2, ANKRD11, ADCY6, ILRUN, PSKH1, AKT2, PLXNA1, PACSIN2, PHRF1, EPOR, DDX23

Transcription factor: GLYR1 (glyoxylate reductase 1 homolog)
